# nerve of urogenital sinus

Organism: Mus musculus
Source: Alliance of Genome Resources curated wild-type expression
Aspect: anatomical structure

Genes expressed here (14):
- Dcx (doublecortin): (TS21, RNA in situ)
- Mapt (microtubule-associated protein tau): (TS21, RNA in situ)
- Kif5c (kinesin family member 5C): (TS21, RNA in situ)
- Elavl4 (ELAV like RNA binding protein 4): (TS21, RNA in situ)
- Scn3b (sodium channel, voltage-gated, type III, beta): (TS21, RNA in situ)
- Calcb (calcitonin-related polypeptide, beta): (TS21, RNA in situ)
- Rufy3 (RUN and FYVE domain containing 3): (TS21, RNA in situ)
- Map1b (microtubule-associated protein 1B): (TS21, RNA in situ)
- Kcnk9 (potassium channel, subfamily K, member 9): (TS21, RNA in situ)
- Slc10a4 (solute carrier family 10 (sodium/bile acid cotransporter family), member 4): (TS21, RNA in situ)
- Gap43 (growth associated protein 43): (TS21, RNA in situ)
- Ntrk3 (neurotrophic tyrosine kinase, receptor, type 3): (TS21, RNA in situ)
- Vip (vasoactive intestinal polypeptide): (TS21, RNA in situ)
- Ascl1 (achaete-scute family bHLH transcription factor 1): (TS21, RNA in situ)

Identifier: EMAPA:31528
Parent terms: is a nerve of urinary system; part of nerves of urogenital sinus
